sensory perception of chemical stimulus (GO:0007606)
Homo sapiens, miEAA, GO Annotations indirect mature

microRNAs (75):
- hsa-let-7b-5p
- hsa-miR-101-3p
- hsa-miR-106b-5p
- hsa-miR-1252-3p
- hsa-miR-125a-3p
- hsa-miR-1299
- hsa-miR-136-5p
- hsa-miR-141-5p
- hsa-miR-142-3p
- hsa-miR-155-5p
- hsa-miR-17-5p
- hsa-miR-188-3p
- hsa-miR-18a-3p
- hsa-miR-18a-5p
- hsa-miR-18b-5p
- hsa-miR-199a-3p
- hsa-miR-199b-3p
- hsa-miR-203a-3p
- hsa-miR-205-5p
- hsa-miR-20a-5p
- hsa-miR-20b-5p
- hsa-miR-212-5p
- hsa-miR-218-5p
- hsa-miR-219b-5p
- hsa-miR-26b-5p
- hsa-miR-3129-5p
- hsa-miR-320a-3p
- hsa-miR-320b
- hsa-miR-324-3p
- hsa-miR-331-3p
- hsa-miR-335-5p
- hsa-miR-3622b-5p
- hsa-miR-3664-3p
- hsa-miR-3665
- hsa-miR-376a-3p
- hsa-miR-376b-3p
- hsa-miR-377-5p
- hsa-miR-3978
- hsa-miR-425-3p
- hsa-miR-4274
- hsa-miR-4280
- hsa-miR-432-3p
- hsa-miR-432-5p
- hsa-miR-4433a-3p
- hsa-miR-4436b-5p
- hsa-miR-4477a
- hsa-miR-4519
- hsa-miR-4540
- hsa-miR-4642
- hsa-miR-4645-3p
- hsa-miR-4735-3p
- hsa-miR-4762-5p
- hsa-miR-4768-3p
- hsa-miR-4782-5p
- hsa-miR-4793-5p
- hsa-miR-516b-5p
- hsa-miR-5196-3p
- hsa-miR-519d-3p
- hsa-miR-532-3p
- hsa-miR-548u
- hsa-miR-5706
- hsa-miR-6073
- hsa-miR-6128
- hsa-miR-615-3p
- hsa-miR-6509-3p
- hsa-miR-6755-5p
- hsa-miR-6771-5p
- hsa-miR-6786-3p
- hsa-miR-6804-5p
- hsa-miR-6838-3p
- hsa-miR-6847-3p
- hsa-miR-7161-5p
- hsa-miR-875-3p
- hsa-miR-888-3p
- hsa-miR-93-5p
